# SOHLH1 (spermatogenesis and oogenesis specific basic helix-loop-helix 1)

Organism: Homo sapiens
Source: ChEA3 tissue library, skin
Content: genes co-expressed with the factor in samples of this tissue

Co-expressed genes (300):
IGKV2-28, AC103563.4, IGHV1-18, CTC-459F4.7, OC90, AC018865.11, CFAP57, OR5J2, IGKV2D-28, POTED, RP11-533K9.3, CDC27P1, IGKV1-13, TMEM215, NARS2, IFNWP5, HMGN1P7, RP11-488I4.2, OR1S2, IFNWP18, RP11-70K10.2, GPR158, CUBNP3, SLC6A5, RP5-1051D14.2,
ROPN1, HLA-G, POTEF, BIRC7, RP11-191L9.5, RPL32, RP3-425C14.7, ZNF280A, MTND3P1, RP11-20I6.1, IGKV2D-18, OR56A3, RP11-428F18.2, RP11-701P16.3, IGKV1D-33, IGKV2-30, WASF5P, MAGEA9B, RP11-336A10.7, OR14A16, RP11-1109M24.15, IGLJ1, IGHJ2, RP11-56L13.4, FAM47B,
FCGR3A, IGLV9-49, TRBV7-6, IGKV2-26, FCGR1A, PMEL, CETN1, BTNL2, TRAV5, MSR1, OR51G1, AC123900.2, TRBV6-2, OR5A2, C1QA, XXBAC-BPG248L24.10, TRAV26-2, OR4A4P, RP11-647P12.2, TRAV17, CCT8L2, OR5A1, HOMER2P2, MTCO2P31, RP11-1166P10.8,
CCL4, OR5AO1P, SOX5P1, AL591704.7, TRAV8-5, UPK2, STRA8, OR2AK2, PSKH2, AC007326.1, MKRN2, CIB4, OR5B3, RP13-577H12.3, NUP210P1, CALHM6, RP1-85D24.4, OR52N1, WFDC10B, OR9Q2, OR4E2, OR10H5, OR5M8, ARHGAP42P1, HTR3D,
TMEM247, CCR3, TRBV5-3, RNASE12, AC084121.17, IGHV3-48, KIR2DP1, ADAM30, OR9G9, FCGR1CP, KRTAP21-2, RP11-536C10.13, RP11-215H18.5, FAM47A, S100A12, OR1S1, APOE, CARS1P2, RPL31P57, PAGE1, RP11-775L16.1, SCIN, CST9, GHRH, OR5H7P,
IGLVI-20, S100A8, CD244, RERG, MTNR1B, LILRP2, SUCNR1, RP11-810K23.7, BPIFB3, SOCS2P2, CTAG2, HIGD1AP6, RAF1, IGHV2OR16-5, RP11-63N3.2, TRAV13-2, LY86, TMEM196, SPP1, AC007064.29, TRAJ35, SCML2P1, OR5D16, UCK1, PI3,
RP11-275O4.4, KRTAP22-1, KRTAP23-1, IFI27, OR5M11, FSHB, FTHL17, NKX6-3, RP11-22K10.1, LA16C-4G1.4, AC004062.2, KIR3DS1, CLEC2L, TRAJ48, RP11-807E13.2, RFX6, IGKV3OR2-268, CTAG1A, C3orf22, IGLV2-23, AC011515.2, IFI30, ODF4, IGKC, DCAF12L1,
AC009491.1, TLR2, CTB-23I7.3, CABP2, JCHAIN, ZYG11AP1, HORMAD1, GDF2, CST9LP2, PRYP4, CH507-210P18.3, TPRX2, RP11-64D22.5, RP11-575N15.1, PRR15L, IQCF5, FAM47C, OR8K4P, RP1-272E8.2, OR52E8, POM121L2, SVOPL, OR4K15, RP11-16O13.1, FAM25C,
RP11-1212A22.8, TEX55, PCLO, WFDC10A, RP11-298E10.1, GSTP1, OR52K3P, IGLV3-24, OR4D9, CTAG1B, ACTRT1, RP5-1012F16.2, CD86, COXFA4L3, GPR33, COX6B1P6, AC005229.7, AMBN, LRRC74A, FRG2JP, RPL12P50, MTRF1LP2, RP11-110F24.1, OR56A1, SAA2-SAA4,
LRIT1, SPRR2C, CD300A, CLNS1A, OR52A5, IGKV2OR22-3, KIR2DS5, AL162151.3, BOD1P2, VN1R96P, GPHB5, AC008746.10, CLEC12A, CYP2J2, NMTRQ-TTG12-1, PLPPR1, SULT4A1, HLA-DRB3, USP17L24, USP17L25, USP17L26, RP11-97N10.1, RP11-536C10.20, MRGPRX3, FABP5P7,
PODXL2, OR5D18, ANKRD34B, IGHA1, HPS5, RP11-281O15.5, ABCC5, RP11-515C16.1, HLA-DOB, APOBEC1, OR2T11, RP11-157E21.2, WI2-2373I1.1, RFPL4B, OR5D13, MLIP, OR6N2, OR4D2, CTA-415G2.2, KLHL24, IGKV7-3, IGHV3OR15-7, OR7G3, CCNL2P1, PRM2,
CARTPT, CD8B, RPL31P53, KRTAP25-1, AC110754.3, TUBB4BP6, PDZK1IP1, AL590763.16, TTC39A, CBY2, IGLVI-63, TRIM51, SHC4, OR52R1, LCN10, NAT8B, DHRS1, UNC13A, IGHV1-69, VAV3, IGHV3-79, GAST, CD300LF, RP3-431P23.2, IGLV3-30
